Organism: Candidozyma auris
Source: Gene Ontology annotations
Aspect: biological process
Evidence codes: IEA electronic annotation

Genes annotated directly (1):
- B9J08_001585: acts upstream of or within, IEA

GO term: endosomal vesicle fusion
The homotypic fusion of endocytic vesicles to form or add to an early endosome.
Identifier: GO:0034058
Synonyms: endosome vesicle fusion
Parent terms: is a vesicle fusion
